Organism: Mus musculus
Source: CellMarker 2.0
Tissue: Lacrimal gland
Condition: normal

Marker genes (25):
- Acta2 (actin alpha 2, smooth muscle, aorta): single-cell sequencing (PMID 28576768)
- Actg2 (actin, gamma 2, smooth muscle, enteric): single-cell sequencing (PMID 28576768)
- Aplnr (apelin receptor): single-cell sequencing (PMID 28576768)
- Aqp1 (aquaporin 1): single-cell sequencing (PMID 28576768)
- Cav1 (caveolin 1, caveolae protein): single-cell sequencing (PMID 28576768)
- Cav2 (caveolin 2): single-cell sequencing (PMID 28576768)
- Cavin2 (caveolae associated 2): reported as Sdpr; single-cell sequencing (PMID 28576768)
- Cldn5 (claudin 5): single-cell sequencing (PMID 28576768)
- Ctla2a (cytotoxic T lymphocyte-associated protein 2 alpha): single-cell sequencing (PMID 28576768)
- Ecscr (endothelial cell surface expressed chemotaxis and apoptosis regulator): single-cell sequencing (PMID 28576768)
- Egfl7 (EGF-like domain 7): single-cell sequencing (PMID 28576768)
- Emcn (endomucin): single-cell sequencing (PMID 28576768)
- Esam (endothelial cell-specific adhesion molecule): single-cell sequencing (PMID 28576768)
- Fbln2 (fibulin 2): single-cell sequencing (PMID 28576768)
- Gpihbp1 (GPI-anchored HDL-binding protein 1): single-cell sequencing (PMID 28576768)
- Igfbp7 (insulin-like growth factor binding protein 7): single-cell sequencing (PMID 28576768)
- Myl9 (myosin, light polypeptide 9, regulatory): single-cell sequencing (PMID 28576768)
- Pecam1 (platelet/endothelial cell adhesion molecule 1): single-cell sequencing (PMID 28576768)
- Pitp: single-cell sequencing (PMID 28576768)
- Plvap (plasmalemma vesicle associated protein): single-cell sequencing (PMID 28576768)
- Sox17 (SRY (sex determining region Y)-box 17): single-cell sequencing (PMID 28576768)
- Sparcl1 (SPARC-like 1): single-cell sequencing (PMID 28576768)
- Tagln (transgelin): single-cell sequencing (PMID 28576768)
- Tm4sf1 (transmembrane 4 superfamily member 1): single-cell sequencing (PMID 28576768)
- Vwf (Von Willebrand factor): single-cell sequencing (PMID 28576768)

Cell type: Endothelial cell, Lacrimal gland
Cell Ontology: CL:0000115
Papers: Defining epithelial cell dynamics and lineage relationships in the developing lacrimal gland. Development (Cambridge, England) 2017 (PMID 28576768)
